# TG(22:2(13Z,16Z)/14:0/18:3(9Z,12Z,15Z))

Organism: Homo sapiens
Source: Harmonizome dataset HMDB Metabolites of Enzymes
Set type: metabolite
Association: protein-metabolite associations by manual literature curation
Measurement: association by literature curation

Genes (34):
APOA1, APOA4, APOA5, APOB, APOC3, APOE, CD36, CEL, CES1, CETP, CPT1A, CPT1B, CPT2, DGAT1, DGAT2, LIPA, LIPC, LIPE, LIPF, LIPG, LPL, MGLL, MOGAT1, MOGAT2, MOGAT3,
MTTP, P4HB, PLB1, PNLIP, PNLIPRP1, PNLIPRP2, PNPLA3, PNPLA4, SLC27A1

Link: http://www.hmdb.ca/metabolites/HMDB54344
